GO0016188 synaptic vesicle maturation
Mus musculus, miEAA, miRWalk GO mature

microRNAs (4):
- mmu-miR-340-5p
- mmu-miR-362-5p
- mmu-miR-758-3p
- mmu-miR-9-5p
